# advanced glycation end-product receptor activity

Organism: Rattus norvegicus
Source: Gene Ontology annotations
Aspect: molecular function
Evidence codes: IDA direct assay

Combining with advanced glycation end-products and transmitting the signal to initiate a change in cell activity. Advanced glycation end-products (AGEs) form from a series of chemical reactions after an initial glycation event (a non-enzymatic reaction between reducing sugars and free amino groups of proteins).

Genes annotated directly (1):
- Lgals3 (galectin 3): enables, IDA PMID:8529130

Identifier: GO:0050785
Synonyms: AGE receptor activity; RAGE activity
Parent terms: is a signaling receptor activity
